Transcription factor: HAP3 (Hap3p)
Species: Saccharomyces cerevisiae
Database: TFLink, small-scale evidence

Targets (33):
- ASN1 (asparagine synthase (glutamine-hydrolyzing) 1): tag visualisation by enzyme assay [Yeastract]; PMID 8951815, 24170807
- ASN2 (asparagine synthase (glutamine-hydrolyzing) 2): tag visualisation by enzyme assay [Yeastract]; PMID 8951815, 24170807
- CIT1 (citrate (Si)-synthase CIT1): northern blot,tag visualisation by enzyme assay [Yeastract]; PMID 19720830, 7984086, 24170807
- COX6 (cytochrome c oxidase subunit VI): chromatin immunoprecipitation array,northern blot,tag visualisation by enzyme assay [Yeastract]; PMID 12399584, 2540169, 15343339, 16709784, 1314953, 19720830 and 1 more
- CYB2 (L-lactate dehydrogenase (cytochrome)): tag visualisation by enzyme assay [Yeastract]; PMID 10972830, 24170807
- CYC1 (cytochrome c isoform 1): electrophoretic mobility shift assay,tag visualisation by enzyme assay,tag visualisation by luciferase assay,ultraviolet (uv) footprinting [Yeastract]; PMID 8195189, 2826015, 18239271, 10972830, 20008079, 24170807
- CYT1 (ubiquinol--cytochrome-c reductase catalytic subunit CYT1): chromatin immunoprecipitation array,tag visualisation by enzyme assay [Yeastract]; PMID 12399584, 1316998, 24170807
- DLD1 (D-lactate dehydrogenase): tag visualisation by enzyme assay [Yeastract]; PMID 10628845, 24170807
- ERG9 (bifunctional farnesyl-diphosphate farnesyltransferase/squalene synthase): tag visualisation by enzyme assay [Yeastract]; PMID 10209263, 24170807
- ERV29 (protein ERV29): tag visualisation by fluorescence [Yeastract]; PMID 24170807, 24722431
- GDH1 (glutamate dehydrogenase (NADP(+)) GDH1): tag visualisation by enzyme assay [Yeastract]; PMID 12054566, 8606156, 24170807
- GDH3 (glutamate dehydrogenase (NADP(+)) GDH3): tag visualisation by enzyme assay [Yeastract]; PMID 15948967, 24170807
- GUT2 (glycerol-3-phosphate dehydrogenase): northern blot [Yeastract]; PMID 11142398, 24170807
- HEM1 (5-aminolevulinate synthase): tag visualisation by enzyme assay [Yeastract]; PMID 24170807, 3321068, 1508149
- HEM3 (hydroxymethylbilane synthase): tag visualisation by enzyme assay [Yeastract]; PMID 24170807, 1508149
- HSP12 (lipid-binding protein HSP12): array technology/partial DNA sequence identification by hybridization,fluorescence-activated cell sorting [Yeastract]; PMID 24170807, 20385592, 26446933
- JEN1 (monocarboxylate/H+ symporter): northern blot [Yeastract]; PMID 11810259, 24170807
- KGD1 (alpha-ketoglutarate dehydrogenase KGD1): tag visualisation by enzyme assay [Yeastract]; PMID 24170807, 2503710
- KGD2 (dihydrolipoyl transsuccinylase): tag visualisation by enzyme assay [Yeastract]; PMID 24170807, 2115121
- ORM2 (sphingolipid homeostasis protein ORM2): tag visualisation by fluorescence [Yeastract]; PMID 24170807, 24722431
- PET9 (ADP/ATP carrier protein PET9): tag visualisation by enzyme assay [Yeastract]; PMID 7758459, 24170807
- PTP1 (tyrosine protein phosphatase PTP1): array technology/partial DNA sequence identification by hybridization,tag visualisation by enzyme assay [Yeastract]; PMID 20385592, 7900416, 24170807
- QCR2 (ubiquinol--cytochrome-c reductase subunit 2): chromatin immunoprecipitation array,tag visualisation by enzyme assay [Yeastract]; PMID 12399584, 2167771, 24170807
- RPM2 (ribonuclease P): chromatin immunoprecipitation array,tag visualisation by enzyme assay [Yeastract]; PMID 12399584, 7900416, 24170807
- SDH1 (succinate dehydrogenase flavoprotein subunit SDH1): tag visualisation by enzyme assay [Yeastract]; PMID 8195189, 7900416, 24170807
- SDH2 (succinate dehydrogenase iron-sulfur protein subunit SDH2): northern blot [Yeastract]; PMID 19720830, 24170807
- SDH3 (succinate dehydrogenase cytochrome b subunit SDH3): tag visualisation by enzyme assay [Yeastract]; PMID 8195189, 24170807
- SDL1 (pseudo): tag visualisation by enzyme assay [Yeastract]; PMID 8195189, 7900416, 24170807
- SOD2 (superoxide dismutase SOD2): tag visualisation by enzyme assay [Yeastract]; PMID 9044264, 9108135, 24170807
- SOR1 (L-iditol 2-dehydrogenase SOR1): tag visualisation by enzyme assay [Yeastract]; PMID 8195189, 7900416, 24170807
- TSA2 (thioredoxin peroxidase TSA2): reverse transcription pcr [Yeastract]; PMID 12614847, 24170807
- UBI4 (ubiquitin): tag visualisation by enzyme assay [Yeastract]; PMID 9037103, 24170807
- YIP3 (Yip3p): tag visualisation by fluorescence [Yeastract]; PMID 24170807, 24722431
